Gene list: BK-virus nephropathy
Species: Homo sapiens
Database: Enrichr library Rare Diseases GeneRIF Gene Lists
Set type: genes associated with a disease
Resource: https://www.ncbi.nlm.nih.gov/gene/about-generif

Genes (22):
- APOL1 (apolipoprotein L1)
- ATM (ATM serine/threonine kinase)
- ATR (ATR checkpoint kinase)
- CCL2 (C-C motif chemokine ligand 2)
- CCR2 (C-C motif chemokine receptor 2)
- CCR5 (C-C motif chemokine receptor 5)
- CXCL11 (C-X-C motif chemokine ligand 11)
- CXCL9 (C-X-C motif chemokine ligand 9)
- CXCR4 (C-X-C motif chemokine receptor 4)
- FOXP3 (forkhead box P3)
- HIF1A (hypoxia inducible factor 1 subunit alpha)
- HLA-A (major histocompatibility complex, class I, A)
- HLA-B (major histocompatibility complex, class I, B)
- HLA-C (major histocompatibility complex, class I, C)
- IFNG (interferon gamma)
- IL2 (interleukin 2)
- LCN2 (lipocalin 2)
- MICA (MHC class I polypeptide-related sequence A)
- MTOR (mechanistic target of rapamycin kinase)
- PML (PML nuclear body scaffold)
- SERPINB9 (serpin family B member 9)
- TGFB1 (transforming growth factor beta 1)
